Organism: Sus scrofa
Source: TISSUES (Jensen lab), experiments channel; confidence from 1 to 5 (part 3 of 3)
Aspect: BrendaTissueOBO

Genes annotated directly: confidence 0, Aarhus, continued:
NBEAL2, VPS54, CLEC19A, EPS8L1, CDC25A, TEAD3, OPHN1, TRIM33, ASB9, NRP1, PI4K2B, IFI44, WARS2, ESRRG, KCNJ5, PARP16, SLC29A1, MYCT1, IFIT2, F1RWE6_PIG, NOC3L, CATSPERG, GADL1, SSH3, ZNF182,
HPS5-2, MYO1F, TPX2, NOL10, TEP1, TLCD3A, PTPN21, DLGAP2, OSBPL3, PRR15, F1RKN1_PIG, MTHFR, PANX1, MAGI3, TCEANC2, ZSCAN12, FRMD8, PDIA2, UNC13C, LAMC3, HDHD5, URB2, TMED8, ESCO1, H2BE1,
SHC1, CD2AP, SOX17, PPL, ZNF410, SUN1, CDH12, PRRG2, CFAP144, RUBCN, ZFPM2, PCGF6, DCAF4, ANAPC1, HEATR1, PIK3AP1, F1RSY2_PIG, MYO19, BTAF1, SLITRK3, A0A5G2QNQ5_PIG, ATP10A, THBS1, CATSPERH, LSM11,
NUP43, TRIM35, ST3GAL4, PDE4A, PAXIP1, PGAP6, ATE1, WDR12, RBM45, ZNF713, POT1, LATS1, STX6, TMEM234, ZC3HAV1, AMER2, FOXN3, RAVER2, ANKRD33B, ZNF449, SNX33, SLC25A37, ZFP14, CENPK, MAP4K3,
NUDT12, MTHFD2L, APBA3, RCCD1, ZBTB10, ZNF518B, TRIM23, DDX52, CCDC86, LOC100624152, KIF7, HK2, GABRB1, ZNF79, NFIL3, SPTY2D1, SH3RF3, SH3BP1, ZSWIM3, MLH3, SERPINB8, LRRK2, WWC2, ZNF671, RDH5,
LCMT2, CBX8, MX2, PRKCD, SMARCC1, ZNF536, TTC5, IFT74, SBNO1, HDAC7, LPXN, MAML1, SIAH2, TLCD1, PARP12, VSIG4, PALB2, ZNF2, ATP23, ASB2, LOC100627762, NUP85, RTL5, BICD1, CEBPD,
BIN3, FYCO1, CAPSL, FFAR4, HSPG2, C8orf48, DHX29, TMEM140, HEATR5A, LOC100738134, ZFP1, ITFG2, UTP20, DMAC1, INPP5B, SERAC1, NR4A3, KIF16B, ZSWIM9, EFHC1, KANK3, FEZ2, ELK4, CDC25B, TLR2,
B3GALT1, ALG2, ZNF318, HES4, ATP2A1, PPP1R9A, EEF2KMT, COL9A2, GARIN1A, P3H3, MUS81, PLAC8, CHRNA2, SLC24A4, SLX4, KCNJ8, HVCN1, KLHDC8A, DMTF1, EBI3, RAD1, FHDC1, MTPAP, THAP1, ATXN7,
ETS1, BCLAF3, RFWD3, SMAD6, WDR31, SERINC4, C1QL2, TAF1C, AP4B1, ARHGEF17, NHSL1, CLEC14A, FANCL, RECQL5, KCNE3, ZNF200, TOX3, METTL2A, SESN3, SLC9A8, VRK3, PIGA, MALT1, KDM4C, LYSMD3,
LIG4, DTD2, LOC100627222, CCDC170, NARS2, CEMIP, F1SUY3_PIG, MEGF10, ARHGAP24, SLC36A4, CTSF, DIPK2A, SH3D19, MGAT4C, CCL2, TANC1, CABP7, COMMD6, CNTNAP5, CASQ2, GULP1, HTR2A, ZNF496, ARHGAP26, HPX,
DDX11, MASP2, INVS, ZDHHC17, PGGT1B, NPM2, ERC1, SLC19A3, SIGIRR, CEMIP2, JADE1, CNOT6L, F2R, DCP1A, C17H20orf96, JAG1, RECQL, CREG2, RPS6KA6, PRDM15, MAFF, PCCA, BBOX1, C9, TP53,
TMEM107, AFG2B, DRC8, AZGP1, EVI5, NIPAL2, HECTD2, HPSE, HLX, LYN, RCAN3, CCL19, MDFI, IRS1, MCPH1, HCN4, INPP5D, NOX1, RIC1, HYAL3, ZNF804A, TSTD2, TTC39C, JAK2, RIOK2,
L3MBTL3, KCNA4, CC2D2A, NTN1, NLRX1, A0A287ARH8_PIG, FAM161B, CEP57, CA10, NHLH2, C3H16orf96, PLEKHM3, SPRY4, C3H2orf81, ABCD2, TTBK2, SPEF1, WDFY4, ZNF507, RAD54L2, MERTK, NFATC2IP, TTC31, MIIP, FLVCR2,
GHDC, MIPOL1, SREK1IP1, RMP64, PM20D2, POLA1, SLC46A2, HIC1, NT5C1A, THSD1, ANO3, CAPG, CSGALNACT2, R3HDML, EOGT, RASL11A, PALM2AKAP2, DTWD1, RAB31, CENPI, PHTF1, ADAMTS8, NDUFA6, LSR, RHOV,
USP18, AFAP1L1, ZNF782, LRIF1, SLC24A5, EMCN, GIT2, HCN3, ARHGAP18, WIPF1, TP53I3, P3H4, CHD1, PCNX1, HAUS5, PROSER2, FAM229B, NOTCH2, CMKLR2, CARNMT1, SLC25A15, TXNDC5, TGFBR1, TOE1, CMTM8,
EGR2, METTL25B, ZNF366, LINS1, RASA2, STX17, NMNAT1, MAP3K14, DRC12, LRIG2, FANCA, IL6R, LARP4, ZNF274, ZNF662, HEYL, POGLUT3, SMTNL2, LAMB3, LZTS1, LOC100626604, PFKFB4, ALG9, F1S983_PIG, NIPAL4,
CPT2, DDR2, TOMM34, CPLANE2, RSBN1, P2RY14, LOC100517161, KDM5A, TRERF1, OLFML2A, CCDC186, FES, NAV3, OSBPL7, COL5A1, AQR, RCC1, C3H2orf42, EME2, SIDT1, RASSF7, CEP89, NRG2, ELF1, MATCAP2,
NEBL, FKBP10, TMCC3, SYN3, SEMA6C, ST8SIA4, BBX, TULP3, ZBTB2, HSPA12B, RBM24, ORAI1, C2CD3, RHBDD1, CXCR4, APOC3, DENND6A, ADAMTS3, PHF8, ARMC9, C19orf67, ZNF235, IRAK3, SIRT1, TGM2,
PUM2, ADCK1, TRIOBP, LOC106504195, NPNT, CCDC88C, MARCHF1, SMC2, PUSL1, TMEM53, CYTH4, C17orf80, ZNF142, TMPRSS2, BCL11B, SLC4A11, TIGD7, FHIP2B, AZIN2, ITGAL, KRR1, RSPH3, XPR1, TP53INP1, SLC16A3,
ROCK1, ARRDC4, GAREM1, TBL1XR1, IGF2R, TATDN3, OIP5, PPP4R1, ELFN1, ATF3, OSBPL10, PREX2, ZNF569, WDR36, PRKD2, MYNN, I3L9K8_PIG, ZNF618, MTR, POLM, PAPOLG, ATF7, CLDND2, FAM43A, UBXN2A,
PAFAH2, DIS3, TIRAP, GPX8, ZCCHC18, SLC25A32, CCNJ, NPAS4, IFT25, MAP3K9, IRX6, GGT1, WFDC1, NAA35, SKA3, SCARF1, GAR1, FMO1, DCX, OSR1, NRROS, FEM1C, ETV7, ILKAP, STOM,
FHIP2A, APLF, BTBD7, NIBAN1, RARRES1, BBC3, ITPR2, MOV10, CDC14B, RORB, ZNF558, A0A5G2RHI4_PIG, METAP1, NUBPL, MLXIPL, FSTL4, GPR3, FADD, PTGS1, KHDRBS2, FCHO2, GART, GLIPR1, RNF223, MCUR1,
SYCE2, EPOR, MAPK8, C9orf85, ATG14, GPSM3, CORO2A, APTX, SLC35E3, IL17RD, SYK, SIRT4, THBS3, EMX2, RESF1, TTC39B, ZBTB8A, ZNF583, AHCTF1, PIK3CG, COQ10A, ARHGAP31, F1SF13_PIG, STAG1, ATG9B,
SPATS2, RBFA, LMO7, SRRD, RLF, ZCCHC14, MCC, SNAP23, REEP6, ASCC2, RNF135, APOOL, RASGRP3, TAL1, NEK8, GPATCH3, EML5, GARIN5A, TMEM260, LYSMD1, OSGEPL1, TSKU, FGF12, XYLT1, VAV3,
CLCN1, PHKG1, BCAT1, RNF138, GRM8, ZFYVE28, PLAGL1, EFL1, GNMT, HHIPL2, ATRIP, PHACTR4

Genes annotated directly: confidence 2, Aarhus (2454):
RPRD1A, CAPN1, R3HDM2, RASL10A, BCAS4, SGTB, F1SQI2_PIG, ALOX5AP, SNAPIN, CD164, PPIB, C6orf62, FBXO3, EDF1, VAT1, LPCAT4, GABBR1, PGLS, BOK, TRIM2, MAPK8IP1, DYNC1I2, GOLM1, PPP2CA, RAB5A,
NRSN1, MRPL4, YWHAQ, GNB5, UBA1, HPCAL4, MED14, LONP2, NUMA1, SOBP, TPM1, SOD2, ORMDL3, NAP1L4, GSTM3, MAPK4, JAM3, PPP1R7, PSMD4, CD247, MDH2, GABRG2, NPTX1, FKBP1A, DHX30,
ENSA, LDHB-2, HMGB1, ARL10, PIGT, EIF3G, PES1, SKIC2, GRIA2, IL34, KIFBP, FBXO31, KIF3A, HEXA, NFYC, RNF10, UROS, OLFM1, ACBD6, RHOB, PICK1, HPCA, MAL, FCER1G, NFIX,
IVD, RWDD1, RTN4R, STXBP1, MRAS, CCDC124, HDHD2, CFL2, EGLN1, KIAA2013, HSD17B6, RSRC1, SARS1, MAPRE3, NR1D1, SELENOP, BCKDK, DDR1, DAD1, PRMT7, NARS1, SYT7, HYPK, TMEM151A, PKP4,
RBP4, TXN, TMEM144, TADA3, OXR1, HNRNPH2, MRPL22, SEMA4D, ATF6B, FA2H, SCG3, ARF5, PADI2, SHANK1, TSPAN33, FJX1, LGI3, CRY2, GADD45GIP1, GGACT, HBB, PNRC1, PRELID1, SLC6A1, PARK7,
CRYAB, BTBD3, DIPK1B, GAS6, FUNDC1, RPS16, SAMD14, CNNM1, HSPD1, CRMP1, PGRMC2, NAA60, VEGFB, PRXL2B, CCDC136, RHOA, UBE2B, WHR1, MAPRE2, SIRT2, FABP7, DZIP1, EMC2, HSPA13, LOC102161654,
MRPL30, CDK5R1, GOT2, LOC100521680, SH3GL2, NAPB, GORASP2, EIF3K, NRXN1, RAB11B, EGLN2, ZER1, CLASP2, BPHL, C2CD2L, SULT4A1, DPM2, CPT1A, SNCB, CORO1B, TSR3, RPL3, NME1, GJA1, MAP7D1,
STX12, MRPL53, SNPH, KCNIP4, CRELD1, CD47, SNX10, L1CAM, ZCCHC17, NDUFA12, ARF6, PET100, RDH11, TMEM178A, TTC22, DERL1, AMD1, ATF4, TTC7B, ZNF706, CLN8, FBXO9, PRKCSH, EVI2A, MAX,
ZNF638, AP1B1, RBM3, KCNJ9, CSPG5, NDUFA1, ISCU, PSMA1, SRPK2, ARCN1, SFXN1, CTIF, CANX, A0A287BKK9_PIG, PPP1R1B, DNAAF10, GRSF1, COPS3, FMNL2, DHPS, NR2F1, SEPTIN4, SDC3, STARD7, SERF2,
HTATIP2, USP11, NREP, ACSL1, NMRAL1, NDUFS3, HCFC1R1, FXR2, SLA-2, TIMM8B, UBE2I, HARS1, TMEM9, USP10, FKBP9, SRPRA, NAPA, PYGM, PLEKHB2, ENOPH1, MICOS10, MSRB2, LOC100524609, HMGN3, PBX2,
NUDT4, GRN, UXS1, ZNF664, BCL2L1, RESP18, RTKN, DAZAP1, RPL14, GABARAPL2, MLLT11, GPATCH4, LHFPL6, A0A5G2QKX6_PIG, MRPL42, GRTP1, NCAM1, GTF2F1, KPNB1, A0A5G2R9C4_PIG, PABPC1, FOSL1, PDCD4, GJC2, SH3BP5,
UBXN1, FGFR2, MZT1, ANXA6, TIMM50, JPH4, C5orf49, FAM163B, CLPTM1, PSMA2, HINT1, GAS2L1, HYOU1, SRP72, PRPSAP1, IPO9, ENC1, MAGEF1, RPL36AL, EPDR1, TXNDC17, NDUFB5, ECE2, ANXA7, HNRNPUL1,
AK6, ACTR1A, GIT1, BOLA3, TXN2, TTC9B, VPS4A, AIP, BOLA1, GRPEL1, NDUFS1, DDX3X, GALNT17, TESK1, RCC2, OCIAD2, SNF8, RAD23A, ARL3, STOML2, ACOT13, INPP5A, PKIA, HABP4, NACC1,
ATP2B2, NOVA1, FBXO21, MAPK1, RAD23B, RNASEH2C, CARD19, SLC25A17, DNM2, CD99L2, PGRMC1, PSMB6, CHCHD10, CUL1, PICALM, CLNS1A, LIN7B, CAMLG, KIAA0930, ITM2A, PTOV1, ACYP1, EXOC2, KIF1C, PTPMT1,
ERGIC1, PNPLA6, NISCH, EPHX2, TUFM, MARCHF6, GLRX3, TBCA, CHGB, PRPF19, DCAF8, ATP6V0D1, SLC9A6, SNCA, PEX14, SERBP1, MRPS25, RNF5, SQSTM1, GABRB3, PSMD11, SYN1, COX5A, MAP6, WDR45,
PEG3, PRRT1, PRCC, BAD, SMIM15, SIRT3, PPFIA3, STAU2, BACE1, ATP5IF1, PARP1, MAPRE1, SLC25A11, TSPAN13, NDUFS2, TMED10, INSYN1, DRAP1, POLR1D, COX17, STX16-NPEPL1, CYCS, WDR13, FASN, PRXL2A,
GRIPAP1, DUSP26, MLF2, LYSMD2, AAK1, PNPLA2, CNTNAP1, NKAIN2, BCCIP, EGR1, PSAT1, ZNRD2, LOC100736566, COPS4, LRRC8B, STUM, CKMT1A, SNX1, CHPT1, HSD3B7, JPH3, AP2A2, HIBADH, WBP11, STK11,
MRPL40, TMEM158, CHST10, TALDO1, NXT1, PDRG1, TKT, NCKAP1, UNC45A, RASL11B, CITED2, NDUFS5, TNK2, KCTD13, TAFA1, ARPC5L, PITPNM1, UQCR10, BAG6, SART1, SPOP, ARHGAP35, NUDT7, VPS52, NAP1L2,
TRIM44, MGAT3, PITPNB, CAMKK2, TMED2, COX7A1, PCED1A, RUFY3, UBALD1, GPRASP1, SELENOT, RAB1A, PPM1A, CTNND2, MGLL, RTRAF, ARHGAP21, PAQR6, CINP, NDUFA2, FAM3C, RFC5, MFN2, RNF170, RPS3A,
AGT, ACSF2, ATG13, SSR1, RAB2A, MGAT5B, LAMP5, PRKCE, IGFBP7, C2H1orf35, SMARCA2, EIF1B, CTSV, NDUFS7, COPA, CPD, SARNP, A0A5G2R693_PIG, CERS2, FBLL1, AAGAB, A0A287B4H3_PIG, EIF4E3, S100A16, ARV1,
RPL10A, NHERF1, COPS9, C9orf78, CNKSR2, NCL, DYNLRB1, LOC100520401, VCAM1, CA4, TTYH2, KIF5C, EDIL3, PRR13, MGRN1, PIGP, CYP51A1, FKBP1B, ASRGL1, MAT2B, PTPN11, OPTN, PQBP1, OAT, NTM,
APLP2, DDX17, G6PD, TPRG1L, KCNIP3, C14orf119, MANF, PPP1CB, F1STV2_PIG, EPHX1, RARS1, NELFB, ALDH2, ELL, EPB41L2, DCTN1, RALY, MAP1A, PRRC2A, ELAVL3, CKAP5, VDAC1, REEP1, DST, WASHC5,
NQO2, STT3B, YPEL1, PAFAH1B2, RPL39, SCAMP3, POP7, YWHAB, C6H19orf33, SYN2, VPS28, ARL8B, OLFML3, LGI1, SSU72, WARS1, MRPL2, FBXW5, RBM42, RPS19, APBB1, HDGFL3, LAP3, MAST3, GRIA1,
RPS13, LOC100737981, EVI5L, CD200, PRDX3, DNAJA2, RGCC, UQCRQ, SVOP, EIF4H, SUGCT, PCBP1, P4HTM, EIF3J, OTUD5, PRKAR1A, ARHGDIB, RPL13, TXNL1, EMC3, DDHD2, SLC3A2, HSPA5, TPD52, ID2,
LAMTOR1, XTBD1, EID1, BUD23, SERPINH1, TMEM35A, SLA-11, ULK2, VAMP2, ZBTB18, ENHO, WDR47, TAF11, CUL4B, CDK5R2, TYRO3, CCT7, NMT1, PPP2R2B, AP2S1, CYB5B, TRMT112, SNRPC, PALM, METTL9,
BLVRB, SMS, CAMSAP1, TNPO2, IGBP1, CRYM, CAPRIN1, PRPF31, IKBKG, MAT2A, ASAP2, GABARAPL1, LETM1, LOC100737768, LARP6, SCARB2, GSTZ1, MAGED1, AKT3, NEFL, HEPACAM, UBE2Q1, ILRUN, DDN, FEZ1,
CCT4, PSMB4, C1QA, SLC38A10, FOXK2, CACNG7, LOC100155572, TOMM22, SYT5, EPHX4, PCSK2, MYADM, NUDT5, ATP6V1A, COG1, VPS72, CACYBP, LAPTM4B, RPS6, NYAP1, MAPT, ARHGEF25, PPP2R5B, DNAJB6, SLC6A17,
ACLY, RAB10, PITPNA, HEXIM1, PDHB, CDK2AP1, TSPYL2, MRPL20, SPP1, FLOT2, BRINP1, SH3GLB1, PACS1, CAMKK1, CACNG8, RANBP3, KLC1, DIRAS3, RAB11FIP4, CLTB, ASPDH, GPC1, F1RTU6_PIG, POU3F3, PRMT1,
CHMP5, ZNF207, GATD3, EFHD1, CHMP1A, PACSIN1, PFN2, MRPL24, HNRNPUL2, HDGFL2, TRIM8, ZFYVE27, HAGHL, DPCD, TCF25, SEC62, SLC25A3, DLD, ZFAND3, UTP11, LRRTM1, PPP1R14A, HMGN2, STK25, NDUFS4,
SYT2, TRIM9, CDC42, STX7, EIF4G2, RPL10L, ROMO1, ATP1B2, MRPL38, ISOC2, PHYHIP, PCBD1, FKBP8, NBR1, HAPLN2, SLC27A1, FAM102A, PAFAH1B1, RNF157, SCD, ENPP5, PSMC3, GPR37, RND1, KCNA1,
FAM234B, CWC15, MEA1, C5orf30, COX6B1, SPOCK3, NEFH, TSPAN17, CTSB, BAIAP2, DLGAP4, TBC1D9, TCEAL8, YWHAG, MAP2K7, ATP5MC3, NDUFB8, UQCRFS1, TAMALIN, MARCKS, PBXIP1, SLC25A14, UGT8, GRAMD1A, RALA,
TARDBP, MAPK8IP3, DDB1, YKT6, ERMN, REXO2, COX7A2L, TMA7, MCAM, TMEM141, SLC25A12, DNAJB9, PHB2, ITGB1BP1, NAA10, THAP7, RETREG2, ECHS1, GLTP, ADAP1, SEPTIN9, PIP5K1C, SAP30BP, PRNP, LHX2,
ARL2BP, PPME1, RAB2B, B3GAT3, NSA2, TMX2, RALB, NPTXR, PRKAG1, SECISBP2L, SLC25A5, RAN, TRAPPC2L, CNN3, CBR1, EIF4G3, HSD17B10, FAM181B, WSB1, ZFAND5, CALY, SIN3B, MEF2C, MSMO1, RGS4,
TUBA4A, SLC25A4, TMEM59, PABIR2, CETN2, FOLR1, ATP9A, PDLIM3, TPT1, CAMKV, PHACTR1, COMMD1, RBMX, PGP, SHTN1, SMIM5, S100A14, SELENBP1, RCAN1, BLVRA, CCNI2, ARVCF, NDUFA13, ELOF1, B4GALT2,
MFF, YWHAZ, SYNGR3, MPP1, PFDN5, PWP1, ACTA1, ILK, NSFL1C, DPM1, AK5, COPZ1, GDI2, SDHB, SNRPD3, GARS1, CSNK1A1, AKAP6, EIF4G1, HSPA12A, B3GALT2, SCAF1, ILF3, SYT17, GALNT9,
GHITM, BHLHE40, NCOA7, CDC37, FADS6, PSMD8, NDUFA3, GSTA4, RUSC1, HPF1, PPP2R2C, VSIR, GPD1, ZBTB47, GAS7, SLC6A8, ADCY2, MORF4L2, RAB40B, NSDHL, AGPAT4, PPP2R5D, KCNV1, ASPHD1, APLN,
GLYR1, SMIM13, TPPP3, ANKRD46, UQCC3, NPY, PCNP, LSM7, METRNL, AAMDC, CALCOCO2, FAIM2, ACSBG1, CCT6A, DENND5A, IRF2BP1, GDAP1L1, ADGRB2, AZIN1, LOC100524239, ATP5PO, ATP5PF, MRPL15, CHST2, KRTCAP2,
ABR, RRAGA, DACT3, SMARCB1, MAP2, VMA21, LOC100519366, NIFK, HNRNPA0, MRPL14, ABCF1, PLPP1, NAP1L1, CHMP3, TBC1D14, PA2G4, COPS7A, DUT, DDX39B, DCTN5, ERI3, VTI1B, HNRNPK, ACHE, SUCLG1,
B3GAT1, SLC8A2, HSF1, TCEAL3, HDAC2, LAPTM4A, PODXL2, RPL32, SMPD1, FN3K, NKIRAS1, SRSF11, DNER, BLOC1S4, RGS2, ATP2B1, ARF1, HSPA8, ACTN4, THOC7, LINGO1, HNRNPA3, LMO3, BNIP3L, RAB28,
ACTR2, TANGO2, UBE3A, ATP6V1E1, CAMTA2, BTBD1, ALAS1, MYRF, GSK3A, MPP2, DDAH1, MDP1, CADM4, UBXN4, C2H11orf58, CLCN3, SC5D, KIAA1191, ELMOD1, PSIP1, LOC100153925, CAMK2G, HTRA1, RND2, MLEC,
NOP53, MAP2K2, SERPINI1, DDX6, PDAP1, VSTM2B, CCT3, NACA, ATG9A, C16orf91, ATP6V1H, WDR83OS, STUB1, GRB2, SAR1B, ZFAND6, APOA1, MACROH2A1, MCF2L, CEND1, RGMA, UBE2J2, WRNIP1, MRPS21, PTTG1IP,
SF3B6, SF3B1, SSRP1, DNAJC6, KLHL12, NDFIP2, IGSF21, PCBP2, G3BP2, RASGRP1, TOMM7, NAXD, PSD, LDHA, ETFA, TIMM8A, GNA12, SYBU, MTCL3, NSF, PSMA3, PMPCB, CALU, PSMD14, SELENOS,
PLTP, PTK2B, KCTD2, PAPOLA, ARHGAP44, PDIA3, FUS, FOLH1B, RABAC1, KCNJ4, RBM5, ATP1A4, PSME3, TMEFF2, KXD1, PGK1, EXOC7, CSDC2, HES6, UBE2L3, CMIP, SRSF3, BAALC, STX1A, UBE2E2,
ABHD11, EI24, RXRB, TTYH3, PC, RPA1, F5, SDHC, EHBP1, NDUFS6, PFDN6, PRDM8, CCNI, CIPC, ARL6IP5, FHL1, TMEM145, CHST1, EIF3L, SDF2, CCT2, F1RWB7_PIG, RPS29, SPOCK2, A0A286ZUD7_PIG,
CUL3, ALDH7A1, MRPS33, VIP, UFC1, SELENOF, DMTN, AMPH, GPRC5B, ATP5ME, ANAPC15, FCGRT, F1SMF9_PIG, RAB3A, NRBP1, GOT1, STIM1, BAX, SDHAF2, WASHC1, PJA1, PSD2, PCMT1, ATP5F1D, PLEKHM2,
PSMC5, CSRP1, COMMD3, EMC4, AP2A1, CENPV, CCDC47, CIB1, PACSIN3, DUSP3, MGST3, TRNP1, SPG7, MORF4L1, TTL, PEPD, SET, MRTO4, DYNLL2, RPS18, TBCB, IPO5, LOC102163533, VSTM2L, CBX4,
GNG2, SEZ6L2, AP3M2, CTNNA2, MEF2D, EIF5A, PTN, DEGS1, FKBP3, GIPC1, CORO1C, CYFIP2, MIEN1, IDH3B, AARS1, AP3D1, EFR3A, SLC25A39, UCHL3, GNL3L, CYB5R3, CXXC5, HP1BP3, TAF15, IDH2,
SCAMP5, MAL2, TSPAN5, MDH1, CAPZA1, SMARCD3, NTRK2, CDH13, QKI, UBQLN4, NCSTN, CDC42EP1, SCAND1, UBE2N, SNX14, LGI2, CDK5, BCR, ATP6V1C1, RNF14, USP7, LAPTM5, FAM131A, C1QTNF4, KCNIP2,
IMMT, FNDC5, SUGP2, LAMTOR4, LOC102165761, KLC2, EIF1AX, LMBRD1, FDPS, LDHB, RPL18A, IMP3, KLHL2, BZW1, LIMCH1, PSMD13, HNRNPA2B1, MRPL28, LMF1, MFSD6, PPA1, A0A287BMT3_PIG, SEC14L1, SDCBP, MORN4,
ZYX, CLDND1, TFG, VPS11, CLDN10, ADH5, ATN1, BCAP29, RAMP1, SNX3, LMTK2, RPL27, DYNC1I1, NARF, SCN4B, ARPC2, FXYD6, TCEAL1, KLHDC3, PER1, FZR1, TUBB2B, TUBGCP2, HADHA, PTGES2,
PTPN5, NUDC, TCP1, COX4I1, TECR, TRAPPC3, SCD5, CD9, MAP1B, COPE, RPP21, ANKH, CD151, CCDC92, RAPGEF4, FAM32A, CCKBR, SMYD2, BYSL, CNOT7, PIP4K2C, NUDT14, ST13, S100A11, NUTF2,
LOC100739087, ATP6V1F, GPM6A, RNF4, FKBP4, RANGAP1, SMAP2, PFKM, SYNPR, ENPP2, TGFB2, MIF4GD, NFU1, CA2, SNRNP25, HAGH, CDO1, SBF1, NDUFV3, RIC3, GPRASP2, POLR2H, EPS15, FBXO6, KAT2A,
PAM16, GPT2, BEND6, PGBD5, VWA1, F1S4M2_PIG, CA11, SPTBN1, FYN, EGFL7, RAB9A, RAMP2, DBI, SERINC1, LOC110261043, TRPC4AP, NGEF, SRD5A1, SEPTIN6, RABEP1, GALNT11, SRSF4, ADCYAP1R1, MRPL18, H2AX,
TM9SF3, CHGA, RIMS1, SYT12, KIAA1549L, NELL2, PSMB7, HNRNPDL, INA, SQLE, MANBAL, NDUFB3, CDIPT, TIMP2, SF3B4, SLC25A1, NCS1, PSMA5, MRPS24, IFT57, PCP4L1, MAOB, HUWE1, RAP1A, NPM1,
MTX1, HSF4, ATP5PB, CMAS, ARPC3, SBDS, ANP32A, PHAX, NABP2, ERH, PDCD5, THRA, PPP1R2, HK1, TSPYL1, RPH3A, TRAPPC6B, NFIB, PRKAR2B, DNAJB4, ZDHHC22, P2RX5, RAB3GAP1, KIF1B, BIN1,
SNRPF, ACAT2, RTN4, PEX19, ATXN7L3, RPL30, DNAJA1, PSMD6, PYURF, BTF3, VGLL4, GET3, ARPIN, AP3B2, KIDINS220, SYT1, GOLGA2, SARAF, MAPK10, TTC3, SEPTIN5, CCNY, ACP1, ANKS1B, NPC2,
RCN2, MX1, GMPR, DPY30, PLBD2, TMEM54, SETD3, FGF1, SLC17A7, CSNK1G2, LRRC4B, POLR2K, LAMTOR2, CAB39, C7orf50, NDUFB1, NDUFV1, KCMF1, CCDC85B, TSPAN3, LOC100517166, RABL6, ABCF2, ALDH3A2, EIF3I,
NCALD, CUTA, MICU1, CDK9, PPM1B, KBTBD11, PMM1, DCTN3, GDE1, DNAJB1, ARGLU1, RING1, FAM131B, TST, DPYSL2, MPI, SYAP1, NOP10, ARRB2, SERPINE2, ERP29, TRIR, HNRNPR, THAP11, MAP1LC3A,
MED4, RANBP9, DBNL, RPRML, REEP3, PCYOX1L, NUDT16L1, KDELR1, CHPF, TRAPPC5, C11orf68, NSG2, TERF2IP, DKK3, NDUFB7, MRPS11, PFDN1, VBP1, SORT1, SLAIN1, RPS5, PABPN1, SPR, SUPT4H1, MT-2B,
AIF1, IAPP, SNX17, SON, WDR55, EEF1B2, RPL22, CBX3, YBX1, PDK2, SYNDIG1, CEP170B, APEX1, A0A5G2QCF0_PIG, TERF2, HSP90AB1, PSMD12, SLC39A7, NNAT, B2M, HSPBP1, AKAP11, HDAC5, SUMO3, EEF1D,
SF3A1, EHD1, RNF11, CAVIN3, PDZD4, PHC2, GRHPR, TRAPPC2B, TUBB4A, TMEM278, HMGCR, SLC1A3, PHGDH, TAF10, OLIG1, TMEM203, ZNF385A, RPL5, ABHD14A, PFKL, PSMD3, YIPF3, PPID, DNAJC15, RHOC,
CHD4, TMEM127, MAP2K4, WAC, EIF3H, MARCHF2, SPTAN1, PSMG3, RLBP1, MICOS13, SNRPE, PDE1B, TTC1, NFE2L1, ITPK1, LOC100518170, F1SLI2_PIG, TMEM160, TTLL12, AIFM1, TIMP1, PDE6D, PTPRN, CALCOCO1, ATP6AP2,
FXYD7, COA4, PRRC2B, SGTA, GJB1, TAX1BP1, PAF1, TMEM14A, C3, UBXN6, CELF3, ABHD3, PRKCZ, FUNDC2, A0A287B522_PIG, RPL21, ELOC, NR1H2, DTNBP1, OSBPL1A, HNRNPAB, NFKBIB, NDRG1, RAD21, NEGR1,
LMAN2, RBM17, RTF2, VAMP1, RPP25L, DDRGK1, VXN, ANXA5, GGT7, BUD31, NUDT3, ERLEC1, OGDH, PPP2CB, STAU1, IQSEC2, TXNL4A, ZC3H15, MYBBP1A, DUSP1, TIMM10B, AUH, HOMER1, CAP2, FAM171A2,
ATXN10, PTP4A1, PLK2, TCAF1, PFN1, MAZ, WASF1, MRPL43, CDKN2D, UBE2K, ECSIT, C19orf12, RAP1GAP2, PI4KA, SCG5, APBA1, EPB41L1, DNAJA4, DLST, A0A287ATV8_PIG, CREB3, EIF2S2, VIM, CTSA, SEC14L2,
PRORP, PSMG4, SAP18, REEP2, TMEM59L, GRK2, TMEM248, PNMA2, SNU13, DYNLT3, GABBR2, TMEM47, PPM1G, TSPOAP1, CMPK1, TSR2, CADM3, STK32C, GPR162, BACC1, OCEL1, ARX, ATP6V0A1, FMR1, ATP2C1,
B4GAT1, QDPR, PENK, SEPTIN3, SYNJ1, MRPS10, HMGCL, WSB2, DACT2, SSB, ANXA11, NBL1, SRP68, PLLP, LMO4-2, RPL4, ILF2, SYS1, NRXN2, OLA1, MRPL54, NHERF2, OXA1L, MKRN1, EIF3D,
RELL2, RNPS1, NIPSNAP1, EIF4A1, SH3GLB2, KCTD17, ACKR1, INPP4A, IRGQ, RNF128, TMEM63B, NDUFB9, RBBP4, DNAJA3, SRSF1, CAPNS1, SRSF6, ZMAT2, CTNNB1, KIF3C, ALKBH6, DCTN2, WNK2, RILPL1, OTUB1,
HSPB8, CZIB, TACC2, TMUB2, MAP3K10, RIPPLY2, GBA1, VPS16, RPS17, A0A5G2RNA6_PIG, SV2B, PKIG, GLUD1, MGAT1, CNPY2, FAM171B, MBOAT7, DNAJB5, PGM1, SNX5, LSAMP, AKR1B1, PVALB, INKA2, ACSL6,
PRKAR1B, POLE3, BTBD2, SNAP91, GUK1, HSPE1, GNG8, C20orf27, CNTN1, TRIM37, UBE2V1, PPP1R26, BOD1, AK1, ACTR3, DAZAP2, DAAM2, MED9, TUBB, APMAP, DCTPP1, SLX9, POLR3K, C1QC, HIP1R,
CYRIA, DGKZ, RPS15, ETFB, STX1B, ADD1, NDUFA10, RPL17-C18orf32, LOC100513863, CSTPP1, NDUFA9, RAB14, DARS1, HACD3, BMPR1B, HSP90B1, GNPTG, NDUFB6, SRI, SAT1, A0A286ZMY0_PIG, BECN1, ARMCX2, SRSF2, SMARCA4,
TFPT, RAB33A, SUCLA2, MSC, RHOG, REX1BD, SNX12, TXNDC12, SEPTIN8, ELMO2, CSDE1, CAPZB, OGT, RBM10, JTB, ADORA1, VCP, BLOC1S1, EIF1, MRPL13, RBM39, BSCL2, MAP4K4, SHISA5, ATP5MC1,
SPRY2, A0A5G2R9S5_PIG, CTRC, PFKP, MMD, HSPA4, ANAPC13, PDHA1, SRRM2, AMFR, MAST1, PITHD1, FBXO2, NECAB3, PCBP4, ARHGEF9, UBC, TOMM20, PPP3CB, ROGDI, SRSF9, PAIP2, NME2, RAPGEFL1, RPS21,
C6orf136, MYH11, CLPTM1L, MRPS26, ARL1, TBC1D10B, PTPRS, CSRP2, GANAB, RPS11, BTBD10, OAZ2, MAP1LC3B, PPP5C, COX6A1, SERP1, ANK3, ITGAE, ARHGAP1, HIPK4, EMC10, CPNE6, TMSB10, PRDX4, ZRANB2,
RUSC2, I3L9Z6_PIG, TMEM258, SH3GL3, TBR1, BNIP3, SLC1A2, HNRNPH3, PPP2R5C, RAP1GDS1, VAPB, ATP2B3, MTSS2, RPLP1, TMEM132A, CIRSR, MLC1, GNAI1, URM1, IVNS1ABP, LY6H, FHIP1B, NUAK1, GNPTAB, NDUFA11,
CLIP3, SNRNP70, SCN1B, FADS2, PTS, COX7C, SYT13, ADD3, RDX, ATP6V1G2, HDGF, H2AZ1, HIGD2A, PLPPR4, FH, NPTN, STRN4, PDIA6, PTGES3, GRIA3, ARL2, LENG8, PARM1, SDF4, OMG,
TEX2, ZMYND11, SKIC8, CHID1, ARRB1, F1S2I6_PIG, PRRT2, CACNG3, YARS1, TSPAN7, JAK1, AP2B1, SELENOK, MIB2, SAE1, MICU2, SF3B2, COQ9, RPL11, NELFCD, GNL1, ENO2, NDUFA8, ATXN2L, GPR26,
PGD, MAOA, CHRNB2, AMDHD2, JUNB, DTX3, NPEPPS, SEC61B, F1RN91_PIG, KYAT3, PELP1, ACOT7, PLEKHG3, BCAS1, RNF103, DDX24, SLA2, AGPAT1, LAMP2, UBAP1, ABHD17A, CXCL14, PPA2, RPS23, TCEA1,
SH3BGR, LOC110255204, WBP2, LOC100624590, NEURL1, PIGC, ACOT8, CLDN11, GTF2E2, MRPL46, PIP4K2A, FAAH, TRAPPC4, PPP1R12C, LOC100523244, LIN37, SEPTIN11, SYTL2, CLDN5, CHD3, PELI3, PLS3, ARSB, RPL35, CCT8,
PAMR1, CLIC4, ANXA2, LRRC4, SYT11, TRAP1, TOMM40, TMEM208, UBE2QL1, FGF13, RUVBL1, PCSK6, CAMK1, PDCL3, GYG1, TMX4, PTPRZ1, DGCR2, FARSB, UBE2A, EBP, GNAZ, NHP2, JPT1, PTPRN2,
RNASEK, CHCHD3, PRDX5, ACTR1B, CACNB3, POLR2G, ENO1, SCCPDH, PSMC2, LOC100624650, HNRNPD, PPP1R1A, ZDHHC9, FXR1, SMARCA1, HSD17B12, PLAAT3, GABRA1, CADM1, FAM50A, HNRNPL, RNF146, GABRA5, FAM131C, PRKAG2,
FLOT1, EPHB6, SMAP1, MRPS6, NTAQ1, INPP5F, CDK16, EMC7, AAMP, LRRC73, MAG, PFDN2, SAFB, ESD, TMEM9B, PLPPR3, EHMT2, SLC35B1, BAP1, COPS5, CACNB1, TMBIM1, SPINK2, HTATSF1, LOC100524873,
TMEM151B, HSD17B8, PRPF8, ATP5MG, SV2A, YPEL5, AUP1, PIANP, C2H11orf24, MAP7D2, STIP1, PHYHIPL, F1SMQ1_PIG, SYNGAP1, LRRC59, OPALIN, PPP3CA, KLHDC2, IGSF8, DSTN, CDC123, TMEM259, ALG13, CHCHD2, KIFAP3,
POLR2E, KARS1, CIB2, DLGAP1, LZTS3, HSPA9, UROD, FDFT1, RPL18, IP6K1, PSMD1, CYB5A, GAB1, CRAT, KCNJ10, PRSS55, UQCRC1, MINK1, PPP1R9B, RAB24, CFAP298, AQP4, PTPRA, SYNGR1, GNAI2,
RAB11A, RSRC2, S100A10, TFAM, SERINC3, PJA2, FN3KRP, RGS7, STRAP, DPP6, ATG3, COMMD9, ACAA1, ARG2, SDHD, LFNG, MTCH1, SLC44A1, TMEM205, ACTR3B, SENP3, GLRX5, RANBP1, PAIP1, ACO2,
CLK1, HMOX2, BLOC1S6, CNTFR, TUSC3, USP46, EXOSC7, KIF1A, LOC102162486, RPL12, WDR82, VMA12, HADHB, CYRIB, PAM, PINK1, CMTM5, SUMO2, MUL1, LOC100512195, ACAT1, MED28, NICOL1, SLC12A5, RPL31,
SEC61A2, MID1IP1, LRP11, GPRIN1, HMGCS1, DYM, TPM4, C1orf198, EPAS1, M6PR, GRP, CHTOP, PPP2R1A, ANKMY2, PANX2, CELF4, PHB1, TM7SF2, RAPGEF5, PCDH1, TTYH1, PISD, PLEKHB1, MAN2A2, ARPC4,
AGAP3, EIPR1, MEF2A, FNBP1, RAB15, CCNQ, PRKCG, CD2BP2, RNASEH1, DEAF1, DOCK9, PLPP3, CLTC, CFAP20, ARMCX3, RAB6A, CYP46A1, UBL7, RNF208, PNPO, FNDC4, GATD1, PPP1CA, CD59, MCAT,
EWSR1, TMEM130, GPR37L1, TMEM230, TMED9, RPN2, GRM3, HIGD1A, SEC11C, LIMK1, MATR3, CDC42SE2, LSM14A, SEM1, WNK1, PLPPR2, GDF1, MPC2, PIK3IP1, TRIM3, KIF5A, NDUFA5, BRINP2, PDP1, LRPAP1,
ACSL3, LRP3, LOC100156657, GABRA3, SSR4, STARD3NL, KHSRP, LUC7L3, COPS8, LARP1, NRSN2, CAT, COPG1, POMGNT1, DHRS3, DNAJC12, GLRX, ABAT, PPP1R16B, FAM162A, CHN1, CHMP4B, SPRYD3, FBL, FGD4,
ATP1B3, SPCS1, EIF2AK1, GPR137, F1RXG7_PIG, ANK2, CPNE4, NDUFAF3, NUCKS1, PREPL, GATC, CALR, USP5, SLC25A33, MRPL3, SEC61G, CCNL2, ZNF428, NEFM, TMCO1, RAB11FIP3, LARGE1, TESC, SST, IDH3A,
DNAJB2, C5H12orf57, COMT, DVL1, ARHGAP23, POLDIP2, BRD2, TSC22D3, HMG20A, HNRNPA1, PPP1CC, RPL26L1, SMOC1, PDZD11, SCRN1, XBP1, CRACDL, PSMC1, ARHGEF2, SERPING1, RPL29, AKIRIN1, CRYL1, NCK2, EZR,
LHPP, SRRT, CLIP2, PTPA, TPP1, MYL12A, PPP2R2A, LAMP1, CDV3, ATCAY, PDE4B, TYROBP, EIF3A, CDIP1, RBFOX1, LOC100737265, SPOCK1, IDS, MFGE8, SEPTIN2, LARS1, TMEM38A, CNDP2, LTAP1, LMTK1,
PNCK, A0A286ZS34_PIG, MDK, SLC25A22, ANAPC16, KIF5B, CFAP36, TOR1AIP1, DNAJC19, NUDCD3, PEF1, ST3GAL3, TP53BP2, HNRNPM, CARTPT, PSENEN, RAB7A, NCOA4, GTF2I, LOC100522130, KHDRBS3, DIPK1A, SUPT5H, NDUFB2, LOC100623742,
SSR2, RPS4X, USF1, RFC2, SMARCA5, ARPC5, A2M, CISD2, TSN, IDH3G, PHLPP1, USP9X, HNRNPF, HSPH1, RCAN2, BCAN, RPN1, KIAA0408, TXNDC15, PPP1R14B, BGN, REEP5, DIRAS1, NELFE, IAH1,
PSMC6, NFIA, PRDX1, STRADB, TLN2, PYCR2, POLR2D, MCFD2, MSL3, SCRT1, DNAJC7, RNF7, GET1, ARPC1A, TAF7, GNA11, ADI1, TAB1, PAK1, SPCS2, NDUFV2, GIMAP4, RAB4B, TM9SF2, TAPBPL,
IQSEC1, SLC33A2, F1SRB7_PIG, SLC32A1, PHACTR3, PRKACA, EBNA1BP2, GAD1, LY6G5B, KCTD1, MBD3, EEF1G, EIF3E, TP53INP2, RBBP7, SCN2B, ARNT2, R3HDM4, CALCR, SIK3, LGALS1, GABRD, TRIAP1, VSTM2A, RPL26,
MICAL2, SEZ6L, MRPS34, CNRIP1, SSR3, USF2, NUCB1, GON7, ASPNAT, CYSTM1, SLC44A2, LOC100519675, FBXL16, RTN3, VPS51, UBQLN1, GPRASP3, MRPS7, SEPTIN7, TTLL1, DLG4, CLSTN3, PMEPA1, RHEB, HOPX,
NDUFAB1, LOC100523526, SRCIN1, CYB5R1

Genes annotated directly: confidence 3, Aarhus (128):
RPL8, CNP, RPS7, CALM1, GAPDH, NEDD8, ELOB, THY1, A0A287AW63_PIG, ATP1A3, BEX1, PRDX2, PEBP1, MIF, COX5B, CST3, FKBP2, RPS8, RPLP2, PEA15, APOD, ITM2C, CPLX1, COX7A2, GAP43,
PKM, RUNDC3A, RPL23A, BRK1, TUBA1A, MT3, COX7B, FTH1, EEF2, SMIM7, ACTG1, COXFA4, HSP90AA1, APOE, RPL19, STMN2, RPL24, DYNLL1, GDI1, RPL6, RPL34, ATP1A1, RPS27A, CLU, GNAS,
RPS27, CCK, RPL13A, ATP5F1E, DNM1, RPS25, YWHAH, EEF1A1, CALM3, CPE, RPS9, BCAP31, FAU, ABHD16A, ITM2B, ATP1B1, TMSB4X, RTN1, SLC22A17, SPARC, PGAM1, EIF4A2, GPX4, F1RNZ2_PIG, SOD1,
TAGLN3, APP, ATP5F1B, DZANK1, COX8A, BEX3, RPS12, CTXN1, FTL, SYP, TPI1, GFAP, TRAPPC9, Z4YP56_PIG, CD63, PLP1, ATP5MK, ATP6V0C, SNAP25, CLSTN1, RPS28, OAZ1, UCHL1, SPARCL1, RPS20,
APLP1, BBLN, S100A1, PSAP, PCSK1N, CFL1, A0A5G2QBT0_PIG, AP2M1, ALDOC, RPL37A, RPL38, PPIA, RPS3, UBB, CAMK2N1, PLD3, TF-2, LOC100621287, GPI, BASP1, CDH2, RPS24, ACTB, GPM6B, ATP5F1A,
STMN1, VSNL1, GLUL

Term: occipital lobe
This lobe is located at the back of the head and is involved in vision and reading.
Identifier: BTO:0000293
Parent terms: part of cerebral lobe
